Lymantria dispar multiple nucleopolyhedrovirus: curated Gene Ontology annotations
Source: UniProt-GOA
Evidence codes: ISS sequence or structural similarity

viral genome replication (biological process, GO:0019079)
- POL (DNA polymerase): involved in, ISS
- LEF-2 (Late expression factor 2): involved in, ISS
